Organism: Gallus gallus
Source: miRDB v6.0
Method: targets predicted by MirTarget, scored from 50 to 100; a score above 80 is most likely real

Predicted targets, score 80 to 90 (25):
EIF4E2, NIPAL3, ATP5I, SERTAD2, PLEK2, COQ7, IMPG1, DESI2, DNAJC5, PRKG1, MAPK4, TBC1D16, SMG7, NRSN1, NDUFA5, EGFR, CDKN2AIP, CDC42SE2, DPP7, LOC426897, RCN1, BRD9, KLC1, PTCHD1, SEPTIN11

Predicted targets, score 90 to 100 (12):
ANKDD1B CDH20 CDK14 CFL2 ETF1 FAM49B KCNB2 NXN PCDH7 PON1 SEMA3A TRMT1L

Transcript models since retired from RefSeq, score 80 or more (16):
- XM_015297488
- XM_015280783
- XM_015299198
- XM_004945190
- XM_015281965
- XM_015299193
- XM_015295605
- XM_004937341
- XM_015297491
- XM_015296014
- XM_004937342
- XM_004940041
- XM_004940040
- XM_015288297
- XM_015296596
- XM_015278708

microRNA: gga-miR-7446-5p
